# bladder urothelial carcinoma

Organism: Caenorhabditis elegans
Source: Alliance of Genome Resources disease annotations
Evidence codes: IEA electronic annotation

A bladder carcinoma that has material basis in transitional cells located in the lining of the bladder.

Associated genes (8):
- cah-3 (Putative carbonic anhydrase 3): marker via orthology, IEA based on CA2 (Hsa)
- cah-5 (Putative carbonic anhydrase 5): marker via orthology, IEA based on CA2 (Hsa)
- cah-6 (Carbonic anhydrase): marker via orthology, IEA based on Ca2 (Rno); IEA based on CA2 (Hsa)
- egl-15 (Myoblast growth factor receptor egl-15;receptor protein-tyrosine kinase): marker via orthology, IEA based on FGFR3 (Hsa)
- F42C5.9 (PH domain-containing protein): marker via orthology, IEA based on ACTL7A (Hsa)
- jmjd-3.2 (JmjC domain-containing protein): implicated via orthology, IEA based on KDM6A (Hsa)
- sftb-1 (Splicing factor 3B subunit 1 domain-containing protein): implicated via orthology, IEA based on HSH155 (Sce)
- utx-1 (JmjC domain-containing protein): implicated via orthology, IEA based on KDM6A (Hsa)

Identifier: DOID:4006
Parent terms: is a transitional cell carcinoma; is a bladder carcinoma
